Phenotype: FYPO:0010069
Species: Schizosaccharomyces pombe
Database: PomBase single-locus phenotype annotations
Identifier: FYPO:0010069

Genes whose perturbation gives this phenotype (6):
- hht3 (histone H3 h3.3): hht3-K9R (amino_acid_mutation, Not assayed or wild type, Chromatin immunoprecipitation experiment) PMID:41786738
- hht1 (histone H3 h3.1): hht1-K14R (amino_acid_mutation, Not assayed or wild type, Chromatin immunoprecipitation experiment) PMID:41786738
- clr3 (class 2 histone deacetylase Clr3): clr3delta (deletion, Chromatin immunoprecipitation experiment) PMID:41786738; clr3delta (deletion, Chromatin immunoprecipitation experiment) PMID:41501458
- hht2 (histone H3 h3.2): hht2-G13D (amino_acid_mutation, Not assayed or wild type, Chromatin immunoprecipitation experiment) PMID:41501458
- ubc4 (ubiquitin-conjugating enzyme Ubc4): ubc4-G48D (amino_acid_mutation, Not assayed or wild type, Chromatin immunoprecipitation experiment) PMID:41501458
- rik1 (CLRC ubiquitin ligase complex WD repeat protein Rik1): rik1delta (deletion, Chromatin immunoprecipitation experiment) PMID:41786738
